# voltage-gated potassium channel activity involved in SA node cell action potential repolarization

Organism: Homo sapiens
Source: Gene Ontology annotations
Aspect: molecular function
Evidence codes: IMP mutant phenotype

Enables the transmembrane transfer of a potassium ion by a voltage-gated channel through the plasma membrane of an SA node cell contributing to the repolarization phase of an action potential. A voltage-gated channel is a channel whose open state is dependent on the voltage across the membrane in which it is embedded.

Genes annotated directly (1):
- KCNA5 (potassium voltage-gated channel subfamily A member 5): enables, IMP PMID:19343045; IMP PMID:23264583

Identifier: GO:0086090
Synonyms: voltage-gated potassium channel activity involved in SAN cell action potential; voltage-gated potassium channel activity involved in sinoatrial node cell action potential
Parent terms: is a voltage-gated potassium channel activity involved in cardiac muscle cell action potential repolarization
